GO term: extrinsic component of synaptic vesicle membrane
Species: Mus musculus
Database: Gene Ontology annotations
Description: The component of the synaptic vesicle membrane consisting of gene products and protein complexes that are loosely bound to one of its surfaces, but not integrated into the hydrophobic region.
Identifier: GO:0098850
Parent terms: is a extrinsic component of organelle membrane; part of synaptic vesicle membrane
Aspect: cellular component
Evidence codes: IBA biological aspect of ancestor; IDA direct assay; IEA electronic annotation; IEP expression pattern; IMP mutant phenotype; ISO sequence orthology

Genes annotated directly (5):
- Doc2a (double C2, alpha): is active in, IBA; ISO; IEA
- Rph3a (rabphilin 3A): is active in, IBA; ISO
- Btbd8 (BTB domain containing 8): is active in, IDA (part of cerebral cortex) PMID:29262337; IEP (part of cerebral cortex) PMID:29262337; IMP (part of cerebral cortex) PMID:29262337
- Atm (ataxia telangiectasia mutated): is active in, IDA (part of cerebral cortex) PMID:27075534
- Atr (ataxia telangiectasia and Rad3 related): is active in, IDA (part of GABA-ergic synapse; part of cerebral cortex) PMID:29279380

Genes annotated directly: is active in, ISO (13):
Amph, Atp6v1a, Atp6v1e1, Atp6v1f, Atp6v1g1, Atp6v1h, Bin1, Cltc, Doc2b, Sgta, Snap29, Syn2, Tprg1l

Genes annotated directly: is active in, ISO; IEA (7):
- Atp6v1g2 (ATPase, H+ transporting, lysosomal V1 subunit G2)
- Syn3 (synapsin III)
- Atp6v1d (ATPase, H+ transporting, lysosomal V1 subunit D)
- Atp6v1c1 (ATPase, H+ transporting, lysosomal V1 subunit C1)
- Syn1 (synapsin I)
- Atp6v1b2 (ATPase, H+ transporting, lysosomal V1 subunit B2)
- Atp6v1b1 (ATPase, H+ transporting, lysosomal V1 subunit B1)
